# ZNF232 (zinc finger protein 232)

Organism: Homo sapiens
Source: ChEA3 tissue library, lung
Content: genes co-expressed with the factor in samples of this tissue

Co-expressed genes (300):
EXO5, PSMB7, NUFIP1, RUSC1, MALSU1, RFC2, POLR3K, BRCA1, PRKRA, C19orf25, DBF4, APEX2, PPIH, NEDD8-MDP1, H2AZ1, RP11-1109M24.13, CCNP, UROS, RP11-542C16.2, PRPF40A, MIS18A, NIFK, RP4-796I17.5, PSMB5, SLIRP,
PEX16, SSBP1, MRPL1, MTND2P24, ZNF593, ZNF587B, APELA, RAE1, ADSL, CKS1B, UBE2T, MAD2L1, COX19, PPIA, SERBP1P1, CTD-2528L19.3, BIVM, RFC5, FAM50A, MTHFR, NOL10, MRPL51, TRMT10C, MRPL21, DDN,
SLC37A3, ZNF575, AURKA, TMEM177, RAD51AP1, HSPA14, CLNS1A, TIPIN, MSH2, NAXE, RNASEH2A, EXOSC3, CDCA2, MTCO1P53, XRN2, MNAT1, TOMM5, CLDN19, TBC1D20, ZNF577, C5orf34, FAIM, SGO1, EMG1, CDPF1,
CYCS, COX5B, PSMC3IP, PPAT, TUBA1B, PRIM1, RHBG, RFC3, POLR1C, AIMP2, CENPN, PSMD14, BUB1, CDCA3, RFC4, VRK1, EIF6, ROMO1, ZBTB35, EZH2, UBE2C, PTCD2, MRPL39, AC027612.6, CENPS-CORT,
RAN, DGUOK, PET117, DNAJC2, MRPL53, UQCC2, KIF5A, NAP1L6P, DNAAF10, TROAP, BRME1, HEATR4, C11orf98, METTL5, RRP9, DGCR8, CDC6, FANCL, VAX1, FLAD1, TIMM9, SNRNP25, B9D2, HSPE1, STX8,
RAD54L, HES2, GMNN, FBXO5, CDC20, ATP5PB, HMGB1, DCUN1D5, ECE2, POLR2M, SACK1D, CLPB, ZNF101, ORC5, PSMD1, RP11-1109M24.14, MRPS10, MRPS30, WDR77, MRPL11, DUSP12, UHRF1, COA4, KIFC1, STEEP1,
NUDT1, FBXO46, GPHN, LSM7, PPAN, KCTD14, RPA3, ZWINT, NCAPD3, KCNAB3, UPB1, ACTL6A, BCCIP, MRPS31, ABCF1, KIF2C, PDSS1, GALNT9, PSMA7, MRPL19, HJURP, FAM86C1P, NUP42, ANP32E, HYLS1,
CEP135, RBM34, PINX1, HAUS1, FAM216A, CACYBP, EXOSC9, DBF4B, NUF2, NGDN, DENR, CCDC167, CDCA8, NPAP1P2, NHP2, MELK, KIF18A, MRPL52, PSMG3, EXOSC2, MTX1, SNRPG, AUNIP, RP11-820K3.3, NOL11,
SSB, SDHAF3, FANCE, NUP35, MRPS26, EMC9, ACTR5, IQGAP3, MRTO4, NME1, UTP14A, LSM2, YAE1, POLR1F, UPF3B, AURKB, DOHH, GRPEL1, AC145212.1, PDCD5, RUVBL1, NOL7, EIF4E2, NDUFB3, TRAIP,
HOXD11, CRIPTO, MRPL48, NTAQ1, ZC3HC1, TEKT4P2, NAA10, RP11-574E24.3, NOL12, STMN1, LAGE3, EEF1E1, RPP25, CKAP2L, ATP5MF, TIMM10, RADIL, INCENP, DEPDC1, DDX27, PSPH, KIF4B, ABHD11, WDR4, NDUFA11,
ALG8, CHCHD6, GOSR2, RPL36, UBE2S, NR2C2AP, EIF3G, CEP85, WDHD1, MAD2L2, CD320, RBMX2, UTP15, RPS6KB2, MYBBP1A, RPL7P9, DPY30, SH3GL1, ENO4, VMA12, METTL1, NOP2, TRMT11, ARMH4, ACYP1,
OIP5, PPP1CA, USP39, C14orf119, NICN1, TATDN1, ZBP1, TPX2, TIMM29, SNRNP40, PRKXP1, WRAP53, ASF1B, OBI1, EIPR1, FARSA, RPP38, CIP2A, TIMM8A, COX16, OR10V3P, NUDT5, EFCAB5, CCDC28A-AS1, TSFM
